Gene set: SPINK1
Species: Homo sapiens
Database: Harmonizome dataset Pathway Commons Protein-Protein Interactions
Description: serine peptidase inhibitor, Kazal type 1. The protein encoded by this gene is a trypsin inhibitor, which is secreted from pancreatic acinar cells into pancreatic juice. It is thought to function in the prevention of trypsin-catalyzed premature activation of zymogens within the pancreas and the pancreatic duct. Mutations in this gene are associated with hereditary pancreatitis and tropical calcific pancreatitis. [provided by RefSeq, Oct 2008] (NCBI Entrez Gene Database, 6690)
Link: http://www.ncbi.nlm.nih.gov/gene/6690
Set type: interacting protein
Association: protein-protein associations from low-throughput or high-throughput protein-protein interaction data
Measurement: association by data aggregation

Genes (5):
- CTRC (chymotrypsin C)
- ELN (elastin)
- NRSN1 (neurensin 1)
- ONECUT1 (one cut homeobox 1)
- TMPRSS15 (transmembrane serine protease 15)
